Organism: Homo sapiens
Source: Human Protein Atlas

Genes (6):
BSND, CLCNKA, CLCNKB, KCNJ1, MAGED2, SLC12A1

Gene class: Bartter syndrome
